Curated Gene Ontology annotations of one organism
Evidence codes: IDA direct assay

symbiont entry into host cell via disruption of host cell glycocalyx (biological process, GO:0098996)
- kpv71_52 (Depolymerase, capsule K1-specific): involved in, IDA PMID:28988127

Organism: Klebsiella phage KpV71
